# homeostasis of number of cells within a tissue (GO:0048873)

Organism: Mus musculus
Source: miEAA, GO Annotations indirect mature

microRNAs (128):
- mmu-miR-106a-5p
- mmu-miR-1187
- mmu-miR-1192
- mmu-miR-1195
- mmu-miR-1199-5p
- mmu-miR-124-3p
- mmu-miR-124-5p
- mmu-miR-125b-5p
- mmu-miR-1264-3p
- mmu-miR-126a-3p
- mmu-miR-126a-5p
- mmu-miR-129-5p
- mmu-miR-136-5p
- mmu-miR-139-5p
- mmu-miR-143-3p
- mmu-miR-145a-5p
- mmu-miR-146a-3p
- mmu-miR-146a-5p
- mmu-miR-146b-5p
- mmu-miR-149-5p
- mmu-miR-150-5p
- mmu-miR-155-5p
- mmu-miR-15a-5p
- mmu-miR-16-5p
- mmu-miR-17-3p
- mmu-miR-17-5p
- mmu-miR-181a-5p
- mmu-miR-1839-5p
- mmu-miR-186-5p
- mmu-miR-1896
- mmu-miR-1904
- mmu-miR-190a-5p
- mmu-miR-195a-5p
- mmu-miR-1971
- mmu-miR-1981-5p
- mmu-miR-202-3p
- mmu-miR-202-5p
- mmu-miR-204-5p
- mmu-miR-20a-5p
- mmu-miR-20b-5p
- mmu-miR-210-3p
- mmu-miR-216b-5p
- mmu-miR-223-3p
- mmu-miR-23a-3p
- mmu-miR-24-3p
- mmu-miR-26a-5p
- mmu-miR-27a-3p
- mmu-miR-290a-5p
- mmu-miR-292a-5p
- mmu-miR-297a-5p
- mmu-miR-298-5p
- mmu-miR-29b-3p
- mmu-miR-29c-3p
- mmu-miR-301b-3p
- mmu-miR-3065-5p
- mmu-miR-3070-2-3p
- mmu-miR-3070-3p
- mmu-miR-3089-5p
- mmu-miR-3098-3p
- mmu-miR-30a-5p
- mmu-miR-30b-5p
- mmu-miR-30c-5p
- mmu-miR-30d-5p
- mmu-miR-30e-5p
- mmu-miR-3105-3p
- mmu-miR-3108-5p
- mmu-miR-3110-5p
- mmu-miR-3112-5p
- mmu-miR-320-3p
- mmu-miR-324-3p
- mmu-miR-324-5p
- mmu-miR-326-3p
- mmu-miR-329-3p
- mmu-miR-330-5p
- mmu-miR-339-5p
- mmu-miR-340-5p
- mmu-miR-343
- mmu-miR-345-3p
- mmu-miR-3473c
- mmu-miR-34a-3p
- mmu-miR-34a-5p
- mmu-miR-34c-5p
- mmu-miR-362-3p
- mmu-miR-362-5p
- mmu-miR-376b-3p
- mmu-miR-380-3p
- mmu-miR-381-3p
- mmu-miR-384-5p
- mmu-miR-3964
- mmu-miR-425-5p
- mmu-miR-429-3p
- mmu-miR-449a-5p
- mmu-miR-450b-5p
- mmu-miR-451a
- mmu-miR-466a-5p
- mmu-miR-466d-5p
- mmu-miR-466e-5p
- mmu-miR-466f-3p
- mmu-miR-466h-5p
- mmu-miR-466i-3p
- mmu-miR-466i-5p
- mmu-miR-466j
- mmu-miR-466k
- mmu-miR-466l-5p
- mmu-miR-466m-5p
- mmu-miR-466n-5p
- mmu-miR-466p-5p
- mmu-miR-467a-5p
- mmu-miR-495-3p
- mmu-miR-497a-5p
- mmu-miR-499-5p
- mmu-miR-503-5p
- mmu-miR-504-5p
- mmu-miR-5101
- mmu-miR-5125
- mmu-miR-5127
- mmu-miR-5135
- mmu-miR-539-3p
- mmu-miR-541-5p
- mmu-miR-669a-3-3p
- mmu-miR-669a-3p
- mmu-miR-669m-5p
- mmu-miR-669o-3p
- mmu-miR-712-5p
- mmu-miR-758-3p
- mmu-miR-7b-5p
- mmu-miR-9-5p
- mmu-miR-93-5p
